Organism: Homo sapiens
Source: MSigDB 2026.2.Hs, Human Phenotype Ontology

Members (14):
DOCK11, TPP2, ITPR3, SLC39A14, MALT1, NBN, CTSK, CDH11, PAX1, ANKH, RAG2, RAG1, IRF4, DLX3

Gene set: HP_ABNORMAL_MASTOID_MORPHOLOGY
Abnormal mastoid morphology. An abnormality of the mastoid process, which is the conical prominence projecting from the undersurface of the mastoid portion of the temporal bone. [https://orcid.org/0000-0002-0736-9199]
Exact source: HP:0000264
